Organism: Mus musculus
Source: Gene Ontology annotations (part 4 of 4)
Aspect: cellular component
Evidence codes: IBA biological aspect of ancestor; IDA direct assay; IEA electronic annotation; IEP expression pattern; IGI genetic interaction; IMP mutant phenotype; IPI physical interaction; ISA sequence alignment; ISO sequence orthology; ISS sequence or structural similarity; NAS non-traceable author statement; TAS traceable author statement

Genes annotated directly: is active in, IBA | located in, IEA; ISO, continued:
Ppp6r1, Usp10, Dars1, Adh7, Nqo2, Tprkb, Ric8b, Armc6, Igf2bp1, Ass1, Arhgap5, Crabp2, Ptrh2, Telo2, Pgm1, Atg3, Ston2, Ppid, Sec14l1, Trim39, Dusp10, Gdi2, Oxsr1, Fbp2, Mllt11,
Nubp2, Carnmt1, Atic, Mcts1, Snx15, Dvl3, Ubqln1, Cytip, Cse1l, Dennd1c, Zfp622, Prdx3, Rbms1, Pla2g4b, Arhgef10l, G6pd2, Akap7, Dennd2d, Ipo7, Eif3a, Calb2, Dnaja2, Rrm2, Abce1, Nod1,
Fmnl3, Esd, Ltv1, Usp18, Bhmt, Prep, Sec14l2, Larp4, Ppp2r5e, Anapc16, Braf, Vcpkmt, Pum1, Dnajb2, Aars1, Snd1, Rack1, Pnpt1, Rap1gds1, Itpa, Pir, Trim11, Strip1, Ptprr, Prrc2c,
Tktl1, Acot11, Gdi1, Spats2, Afap1l2, Hsph1, Cars1, Psmg1, Uba5, Dusp6, Osbpl3, Gigyf2, Rbm38, Gprasp1, Pdap1, G3bp1, Mbip, Rabgef1, Bag4, Nqo1, Mars1, Rad23b, Spag1, Ap5s1, AU021092,
Hdac10, Chml, Eif2d, Uri1, Pygl, Dnaja1, Pcbd1, Adsl, Nmt1, Dusp7, Sh3gl1, Pex1, Sh3bgrl, Usp25, Fabp5, Rbm24, Hid1, Ak5, Mtap, Ilrun, Txndc17, Bhlhb9, Tbc1d17, Dnpep, Pgghg,
Rrm2b, Crmp1, Osbpl7, Yod1, Dnaja4, Larp1, Hspa4l, Scgn, Rpap2, Arhgdig, Dedd, Dnajb4, Rabl6, Pex6, Rbp1, Pgls, Ppp4r4, Tpp2, Pask

Genes annotated directly: located in, ISS; IEA; ISO (158):
Zfp598, Atxn3, Il1a, Farp1, Rab40c, Traf5, Rab40b, Shmt1, Ripk3, Sharpin, Synpo, Tango2, Fahd1, Gemin7, Trp53inp1, Nckap1l, Rgs10, Pi4k2b, Pdlim5, Inpp5k, Steap2, Nemf, Impdh2, Ldlrap1, Ctsg,
Snrpf, Exo5, Snrpd1, Fbxo7, Hyal2, Wdr91, Nwd1, Ubap1, Rmnd5b, Foxo4, Lancl2, Hycc1, Wdr81, Ncf4, Rgs1, Smg6, Sec16a, Fgf1, Baiap3, Plce1, Iars1, Fmn2, Tbc1d7, Cox19, Fermt1,
Frmd8, Psrc1, Ythdf2, Pde6d, Pdcd2, Tsc1, Akap13, Nop53, Eea1, Stmn3, Snx17, Gemin6, Naa80, Trp53inp2, Cyth3, Zfyve28, Kctd5, Ttc7b, Spsb1, Psmf1, Arhgap26, Snrpb, Pola1, Dgkz, Mad2l1,
Hpca, Cops5, Rnf146, Prmt7, Sec23a, Baiap2l1, Dgkd, Pex39, Hif1a, Tom1, Aldh7a1, Tfeb, Ubxn6, Rgs6, Olah, S100a6, Tmem88, Kcnab1, Sirt2, Snrpe, Fnip1, Rars1, Kars1, Nmi, Them4,
Ifi35, Diablo, Alpk1, Nutf2, Rbpms2, Cmbl, Sult2b1, Prkcd, Elac1, Rnf25, Snrpd2, Itgb1bp1, Ctu1, Alkbh8, Ggct, Rilpl1, Pgm2, Dock4, Pitpnb, Rbpms, Anxa9, Faf1, Alox8, Gemin8, Cavin2,
Elavl1, Stx17, Ctsh, Dgkg, Rgp1, Ankrd9, Aif1, Ppm1d, Blvrb, Gemin2, Elmo2, Ddx20, Wdr77, Mical1, Nhlrc2, Ap4b1, Ncdn, Tex264, Snrpd3, Trub1, Ccdc88a, Tgm1, Fank1, Duoxa2, Ftsj1,
Sult1e1, Ascc3, Rimoc1, Angel1, Naa50, Snrpg, Cbr3, Arfgef1

Genes annotated directly: is active in, IEA; ISO (12):
- Brat1 (BRCA1-associated ATM activator 1)
- Crk (Crk proto-oncogene, adaptor protein)
- Ctsd (cathepsin D)
- Dcaf12 (DDB1 and CUL4 associated factor 12)
- Ddx41 (DEAD box helicase 41)
- Dnlz (DNL-type zinc finger)
- Nudt9 (nudix hydrolase 9)
- Pus10 (pseudouridylate synthase 10)
- Qng1 (Q-nucleotide N-glycosylase 1)
- Traf1 (TNF receptor-associated factor 1)
- Trnt1 (tRNA nucleotidyl transferase, CCA-adding, 1)
- Usp6nl (USP6 N-terminal like)

Genes annotated directly: located in, TAS; IEA; ISO (82):
Fyn, Ube2d1, Ybx1, Twf1, Rps14, Rpl8, Rps26, Was, Ywhag, Smad7, Iqsec3, Hck, Rpl4, Rpl23, Ywhae, Per3, Psmd3, Ezr, Rps7, Kif5b, Rpl21, Rpl24, Ush1c, Rps29, Ywhaq,
Src, Rps27l, Per1, Spag9, Hsf1, Eps8l2, Fbxo32, Rpl34, Psma5, Myh10, Psmc4, Ripk2, Rps21, Rasa1, Rpl36, Cbl, Ptk6, Rps25, Smad3, Pik3r5, Pik3cg, Calm1, Rps5, Dtx1, Grap2,
Lcp2, Rigi, Rpl18, Upf2, Rpl14, Grb2, Psmc5, Rpl3, Rps8, Rpl19, Wasl, Upf1, Yes1, Rps16, Rpl28, Cry2, Btk, Ywhab, Rpl38, Stat5a, Irf3, Psmc1, Rps27a, Rasgrp1, Rps3,
Cnot6l, Tln1, Shc1, Arrb2, Rps23, Ush1g, Anxa1

Genes annotated directly: is active in, IBA | located in, ISO (90):
Adh4, Afap1, Akr1c13, Akr1c19, Akr1c21, Aldh1a7, Alms1, Arhgef9, Atxn10, Bicd1, Bicd2, Btf3, Ctif, D7Ertd443e, Dennd1a, Dock6, Dusp3, Dxo, Eef1d, Eftud2, Fam72a, Fkbp8, Ghr, Golph3l, Gsta5,
Hspa1a, Hspa1b, Hspa4, Ifi204, Ifi205, Ifi211, Ifit1, Ifit1bl1, Ifit3, Ifit3b, Ipo11, Ipo9, Itprid2, Kdm8, Lgals9, Lrba, Lrch3, Madd, Map3k2, Nek4, Nlrc3, Nmt2, Nsfl1c, Oas1a, Oas1c,
Oas1d, Oas1e, Osbpl9, Pex5l, Ppp2r5c, Ppp6r2, Ppp6r3, Prkd3, Psmb9, Pten, Pum2, Rad23a, Rasef, Rhoc, Ric8a, Rida, Setd6, Sh3rf1, Spata13, Spats2l, Stfa1, Stfa2, Stfa3, Strip2, Tacc1,
Tacc2, Tbc1d4, Tomm34, Tpt1, Trim68, Trmt10a, Txnrd2, Txnrd3, Usp24, Usp26, Usp48, Usp7, Wdr4, Zc3hav1, Zwint

Genes annotated directly: is active in, IBA (201):
Aco2, Acy3, Adh5, Adh6a, Adh6b, Afap1l1, Afg2b, Ahsa2, Ak1, Akr1e1, Aldoc, Alox12e, Amd2, Anks1, Ap2m1, Araf, Arhgap35, Arhgef4, Asl, Bhmt2, Bola2, Bpgm, Btbd2, Btbd6, Casp12,
Cdk15, Cep295, Cep295nl, Crabp1, Csta1, Cstdc6, Dedd2, Dnajb13, Dpysl4, Dpysl5, Eef1akmt3, Eef1b2, Efl1, Eif2ak4, Eif6, Eri3, Fabp12, Fabp2, Fabp4, Fabp6, Fabp9, Fbp1, Gale, Galk1, Galk2,
Gapdhs, Ggact, Gigyf1, Gltpd2, Gm17949, Got1l1, Gpd1l, Gprasp2, Grhpr, Gss, Helz, Helz2, Hk3, Hkdc1, Hsbp1, Hsbp1l1, Hspa13, Hspbap1, Ifi203, Ifi206, Ifi208, Ifi209, Ifi213, Ifi214, Ifit2,
Igbp1, Igbp1b, Ipo8, Irs4, Itprid1, Map3k3, Mat2a, Mcts2, Mefv, Metap1, Mettl21a, Mthfd1l, Mtr, Nbeal1, Nbeal2, Ngly1, Nos1, Nos3, Nudt15, Oas2, Oasl2, Osbp2, Osbpl10, Osbpl11, Osbpl1a,
Osbpl5, Osbpl8, Pabpc1l, Pabpc4l, Paics, Pfkfb2, Pfkfb4, Pgk2, Pgm5, Pla2g4c, Plekha8, Pmp2, Pnmt, Ppef1, Ppef2, Ppm1n, Ppp2r1b, Ppp2r2a, Ppp2r2b, Ppp2r2c, Ppp2r2d, Ppp2r5b, Prkar1b, Prkx, Psmb10,
Psmb11, Psmb8, Psmg2, Ptges3l, Ptpn5, Pygb, Pygm, Rabif, Raph1, Rbms2, Rbms3, Rbp7, Rdh8, Rhod, Rhof, Rin1, Rin2, Rin3, Rinl, Riok2, Rnd2, Rnd3, Rnf10, Scp2d1, Selenow,
Setd3, Sh3gl2, Sh3gl3, Shpk, Srp54a, Srp54c, Ssb, Ston1, Tiprl, Tktl2, Tpte, Trappc3l, Trp53rkb, Tsc22d1, Txndc2, Txndc8, Tymp, Tyms, Uap1l1, Ube2f, Ube2m, Ubl5, Ubl7, Ubqln3, Ubqlnl,
Ulk2, Ulk3, Usp1, Usp13, Usp17la, Usp17lb, Usp17lc, Usp17ld, Usp17le, Usp28, Usp29, Usp30, Usp34, Usp35, Usp36, Usp37, Usp38, Usp40, Usp42, Usp47, Usp5, Usp50, Usp9y, Vps9d1, Xylb,
Zfp36l3

Genes annotated directly: is active in, IBA | located in, ISS; IEA; ISO (42):
- Spsb4 (splA/ryanodine receptor domain and SOCS box containing 4)
- Tbc1d8b (TBC1 domain family, member 8B)
- Dnajc2 (DnaJ heat shock protein family (Hsp40) member C2)
- Armh3 (armadillo-like helical domain containing 3)
- Ap5m1 (adaptor-related protein complex 5, mu 1 subunit)
- Sh3bgrl3 (SH3 domain binding glutamic acid-rich protein-like 3)
- Spsb2 (splA/ryanodine receptor domain and SOCS box containing 2)
- Setd4 (SET domain containing 4)
- Hsd17b14 (hydroxysteroid (17-beta) dehydrogenase 14)
- Osbpl2 (oxysterol binding protein-like 2)
- Flcn (folliculin)
- Ric1 (RAB6A GEF complex partner 1)
- Ctu2 (cytosolic thiouridylase subunit 2)
- Gid8 (GID complex subunit 8)
- Crppa (CDP-L-ribitol pyrophosphorylase A)
- Ltn1 (listerin E3 ubiquitin protein ligase 1)
- Arhgdib (Rho, GDP dissociation inhibitor beta)
- Gimap4 (GTPase, IMAP family member 4)
- Nubp1 (nucleotide binding protein 1)
- Sod1 (superoxide dismutase 1, soluble)
- Ndor1 (NADPH dependent diflavin oxidoreductase 1)
- Arel1 (apoptosis resistant E3 ubiquitin protein ligase 1)
- Lhpp (phospholysine phosphohistidine inorganic pyrophosphate phosphatase)
- Sh3bp1 (SH3-domain binding protein 1)
- Spg21 (SPG21, maspardin)
- Cryz (crystallin, zeta)
- Aasdhppt (aminoadipate-semialdehyde dehydrogenase-phosphopantetheinyl transferase)
- Pank3 (pantothenate kinase 3)
- Gimap6 (GTPase, IMAP family member 6)
- Ide (insulin degrading enzyme)
- Klhl22 (kelch-like 22)
- Hmgcll1 (3-hydroxymethyl-3-methylglutaryl-Coenzyme A lyase-like 1)
- Sack1g (scaffolding CK1 anchoring protein G)
- Hspa14 (HSPA14, heat shock protein family A (Hsp70) member 14)
- Pdcd4 (programmed cell death 4)
- Aldh1a1 (aldehyde dehydrogenase family 1, subfamily A1)
- Fkbp4 (FK506 binding protein 4)
- Dpysl2 (dihydropyrimidinase-like 2)
- Castor2 (cytosolic arginine sensor for mTORC1 subunit 2)
- Larp4b (La ribonucleoprotein 4B)
- Riok1 (RIO kinase 1)
- Hikeshi (heat shock protein nuclear import factor)

Genes annotated directly: located in, TAS; IEA (54):
Agbl1, Agbl3, Atg10, Blk, Cidea, Cnot10, Cnot3, Cnot4, Cnot9, Cul1, Farp2, Fes, Il27, Itch, Kif3a, Kif4, Lck, Map2k4, Mtmr9, Notch1, Notch2, Notch3, Notch4, Pdx1, Pik3cb,
Pik3r2, Prkag1, Prkag2, Prkag3, Psma1, Psma3, Psma7, Psma8, Rpl27, Rpl6, Rps27, Rps28, Runx2, Sh2b1, Smurf1, Smurf2, Socs6, Stat4, Sufu, Syk, Tab1, Tab2, Tasp1, Tec, Tnrc6a,
Tnrc6b, Tnrc6c, Vav2, Wwp1

Genes annotated directly: located in, TAS; ISO (63):
Adrm1 Arl13b Aurka Bnip2 Cit Cnot1 Cnot2 Creb3l1 Crkl Csnk1a1 Csnk1d Dicer1 Dock3 Eif4b Eif4g1 Enah Epb41l3 Fkbp5 Hnf4g Ift88 Irak1 Mlxipl Myo5a Ncor1 Npas2
Paip1 Pcnt Per2 Pik3cd Plcg1 Pls1 Psma6 Psmc2 Ptk2 Ptpn1 Ralgapa2 Ripor2 Rnf7 Rpl10 Rpl10a Rpl10l Rpl17 Rpl27a Rpl29 Rpl36a Rpl5 Rpl7 Rpl9 Rplp0 Rplp1
Rps10 Rps12 Rps19 Rps20 Rps24 Rps6 Rpsa Sgk1 Stat1 Stat3 Utrn Vasp Zbp1

Genes annotated directly: is active in, ISO | located in, ISO (14):
- Ddx3x (DEAD box helicase 3, X-linked)
- Gnas (GNAS complex locus)
- Mapkap1 (mitogen-activated protein kinase associated protein 1)
- Msto1 (misato 1, mitochondrial distribution and morphology regulator)
- Nudt10 (nudix hydrolase 10)
- Nudt11 (nudix hydrolase 11)
- Serpinb3a (serine (or cysteine) peptidase inhibitor, clade B (ovalbumin), member 3A)
- Serpinb3b (serine (or cysteine) peptidase inhibitor, clade B (ovalbumin), member 3B)
- Serpinb3c (serine (or cysteine) peptidase inhibitor, clade B, member 3C)
- Serpinb3d (serine (or cysteine) peptidase inhibitor, clade B (ovalbumin), member 3D)
- Slfn1 (schlafen 1)
- Slfn2 (schlafen 2)
- Sult2a1 (sulfotransferase family 2A, dehydroepiandrosterone (DHEA)-preferring, member 1)
- Sult2a2 (sulfotransferase family 2A, dehydroepiandrosterone (DHEA)-preferring, member 2)

Genes annotated directly: located in, ISS; ISO (24):
- Arfgap3 (ARF GTPase activating protein 3)
- Baiap2 (brain-specific angiogenesis inhibitor 1-associated protein 2)
- Birc5 (baculoviral IAP repeat-containing 5)
- Ccl3 (C-C motif chemokine ligand 3)
- Cep290 (centrosomal protein 290)
- Fhit (fragile histidine triad gene)
- Gemin5 (gem nuclear organelle associated protein 5)
- Hlcs (holocarboxylase synthetase (biotin- [propriony-Coenzyme A-carboxylase (ATP-hydrolysing)] ligase))
- Kcna1 (potassium voltage-gated channel, shaker-related subfamily, member 1)
- Kcnab2 (potassium voltage-gated channel, shaker-related subfamily, beta member 2)
- Kcnip4 (Kv channel interacting protein 4)
- Lcp1 (lymphocyte cytosolic protein 1)
- Mfn2 (mitofusin 2)
- Mtpn (myotrophin)
- Pdcd10 (programmed cell death 10)
- Pdpn (podoplanin)
- Prdm11 (PR domain containing 11)
- Prmt2 (protein arginine N-methyltransferase 2)
- S100a13 (S100 calcium binding protein A13)
- Siah1b (siah E3 ubiquitin protein ligase 1B)
- Smn1 (survival motor neuron 1)
- Tbc1d16 (TBC1 domain family, member 16)
- Wipi2 (WD repeat domain, phosphoinositide interacting 2)
- Xbp1 (X-box binding protein 1)

Genes annotated directly: located in, IEA (331):
Ehd3, Gsdmc2, Krtap31-1, Pheta1, Ctps2, Synrg, Rtraf, Ccdc91, Cracd, Krtap12-21, Asb10, Rad21, Cplx2, Ube2o, Arl1, Krtap20-21, Snx1, Frmpd1, Rwdd1, Krtap4-6, Krtap19-1, Dop1b, Klhl13, Trappc9, Cog4,
Atg4b, Tcp1, Krtap10-26, Eif2b2, Kif15, Krtap31-2, Rab9, Krtap9-5, Slc66a2, Cln5, Sar1a, Mon2, Krtap10-29, Krtap14, Sat1, Polr1c, Ufd1, Krtap10-28, Vps26b, Krtap9-21, Dusp23, Arfrp1, Krtap19-5, Plekhg1, Ak8,
Krtap10-21, Plaat5, Plekhg2, Htra1, Mcm5, Usp27x, Krtap10-30, Kif16b, Rragc, Stac2, Set, Polr3b, Krtap9-22, Ankfy1, Krtap10-23, Wipi1, Sec24a, Gvin1, Tcf25, Klhl9, Krtap4-23, Krtap4-9, Tmf1, Krtap10-31, Pgm2l1,
Tnk2, Leprot, Wipf3, Krtap27-1, Cavin1, Vps54, Krtap4-2, Engase, Krtap20-22, Gimap8, Kidins220, Ppfibp1, Cavin4, Rffl, Asf1b, Krtap20-1, Krtap11-1, Krtap8-1, Tmem50a, Ap4m1, Nln, Krtap24-1, Copb2, Tmt1b, Ctps1,
Coq8b, Krtap12-20, Hadh, Krtap19-9b, Cog5, Srsf10, Scoc, Krtap10-35, Krtap1-5, Gosr1, Gcc2, Plekhg3, Calm2, Vti1b, Krtap19-4, Snx2, Ap1s1, Trmt2a, Sorl1, Snx32, Hycc2, Pgpep1, Josd2, Eif2b4, Pde7a,
Vps52, Ppfibp2, Wtip, Actr2, Coro7, Pdcd2l, Sult6b1, Gm11939, Krtap10-22, Chmp1b, Pou2af2, Klhl2, Krtap4-24, Vps51, Nipsnap3b, Washc1, Krtap12-1, Jmjd7, Rragd, Ambp, Krtap9-1, Gsdmc3, Ap1ar, Tepsin, Mtmr4,
Pcyt1a, Il1b, Leprotl1, Pacsin1, Tbc1d23, 2310079G19Rik, Fgfr1, Krtap4-16, Exoc7, Arfip2, Krtap3-1, Krtap1-4, Wdr44, Krtap4-1, Krtap20-24, Krtap5-25, Cilk1, Thoc1, Stx5a, Krtap3-3, Tbc1d10a, Mblac1, Rps6ka6, Rnf34, Chac2,
Arhgef26, Cln3, Selenbp2, Krtap13-1, Pomp, Krtap13-23, Krtap10-32, Gga1, Krtap10-4, Rab9b, Prepl, Tmem87a, Krtap9-20, Cavin3, Krtap13-20, Laptm5, Fgr, Krtap13-21, Fos, Topaz1, Snx27, Spata33, Stac, Krtap9-3, Krtap12-23,
Krtap4-21, Trim27, M6pr, Tbc1d10b, Ankrd26, Tbc1d5, Gsdmc, Calm3, Mlip, Gchfr, Ufl1, Styx, Krtap12-22, Eif2s3x, Arl8b, Asb16, Syt7, Mkks, Dennd4a, Rab6b, Srp72, Eif2b1, Eif2s2, Krtap10-24, Zfp454,
Krtap10-25, Hps3, Gpsm1, Gad2, Vti1a, Rbsn, Krtap15-1, Fbxo38, Pheta2, Krtap10-34, Hus1, Ran, Krtap4-26, Cdca3, Tmem87b, Spire2, Krtap4-25, Bscl2, Rab4b, Ddx17, Camk2n2, Septin4, Arhgap29, Rasgrp3, Polr2a,
Gak, Copg2, Dusp12, Krtap4-13, Chmp4c, Slc30a6, Rheb, Pyroxd1, Dbnl, Kctd7, Rab3a, Krtap4-8, Tab3, Tpcn2, Krtap13-24, Krtap3-2, Magel2, Gsdmc4, Rcsd1, Krtap4-22, Aacs, Bet1l, Krtap13, Krtap19-3, Krtap16-1,
Tmem50b, Sec24d, Gsto1, Krtap26-1, Snx6, Trappc2, Krtap20-20, Ube2q1, Trappc10, Krtap13-22, Dop1a, Gga2, Krtap31-3, Krtap10-10, Chmp3, Homer1, Nxn, Krtap4-20, Gls, Cplx1, Krtap20-2, Trip4, Ralbp1, Krtap10-27, Selenbp1,
Copg1, Rhobtb3, Chmp1b2, Heatr5a, Myo6, Zscan22, Fbxw15, Krtap20-23, Krtap4-7, Krtap10-33, Acot13, Srp9, Sys1, Clmb, Zfat, Dennd2a, Dennd5a, Ythdf3, Rusc2, Igf2r, Tbc1d14, Prkdc, Tbc1d10c, Nploc4, Copz2,
Krtap1-3, Snx8, Lamp1, Srp14, Gspt1, Krtap4-27

Genes annotated directly: is active in, IBA | located in, ISS; ISO (5):
Eif4ebp1, Mettl4, Prmt5, Cyld, Rab3ip

Genes annotated directly: is active in, IBA | located in, TAS; ISO (7):
Git1, Pabpc1, Irs1, Prkar2a, Plin3, Tiam1, Tacc3

Genes annotated directly: located in, TAS; ISS; IEA; ISO (12):
Chac1, Clock, Eif4e, Gsn, Myh9, Myo7a, Nbr1, Pink1, Rasgrp2, Rpl13, Sptbn1, Strap

Genes annotated directly: located in, ISO; IEA (27):
- Ar (androgen receptor)
- Arfgef2 (ARF guanine nucleotide exchange factor 2)
- Arfip1 (ARF interacting protein 1)
- Cabp4 (calcium binding protein 4)
- Cabp5 (calcium binding protein 5)
- Capn10 (calpain 10)
- Cdk1 (cyclin dependent kinase 1)
- Cfap298 (cilia and flagella associate protien 298)
- Coro1b (coronin, actin binding protein 1B)
- Cps1 (carbamoyl-phosphate synthetase 1)
- Ctnnal1 (catenin alpha like 1)
- Ehhadh (enoyl-Coenzyme A, hydratase/3-hydroxyacyl Coenzyme A dehydrogenase)
- Fosb (Fos B proto-oncogene, AP-1 transcription factor subunit)
- Htt (huntingtin)
- Lep (leptin)
- Lrp1 (low density lipoprotein receptor-related protein 1)
- Maf1 (MAF1 homolog, negative regulator of RNA polymerase III)
- Nup214 (nucleoporin 214)
- Pald1 (phosphatase domain containing, paladin 1)
- Prkaa1 (protein kinase, AMP-activated, alpha 1 catalytic subunit)
- Rhob (ras homolog family member B)
- Rundc3a (RUN domain containing 3A)
- Slc22a5 (solute carrier family 22 (organic cation transporter), member 5)
- Sox2 (SRY (sex determining region Y)-box 2)
- Tat (tyrosine aminotransferase)
- Vps35 (VPS35 retromer complex component)
- Wnk4 (WNK lysine deficient protein kinase 4)

Genes annotated directly: is active in, IBA | located in, TAS; IEA; ISO (11):
Aim2, Prkacb, Gcn1, Inppl1, Psmb6, Ppp2r5a, Rps18, Prdx2, Inpp5d, Psma4, Psmb7

Genes annotated directly: located in, ISS (12):
- Serf2 (small EDRK-rich factor 2)
- Plaat1 (phospholipase A and acyltransferase 1)
- Muc20 (mucin 20)
- Mup4 (major urinary protein 4)
- Mup5 (major urinary protein 5)
- Mup3 (major urinary protein 3)
- Mup11 (major urinary protein 11)
- Mup2 (major urinary protein 2)
- Ppt1 (palmitoyl-protein thioesterase 1)
- Aox4 (aldehyde oxidase 4)
- Aox2 (aldehyde oxidase 2)
- Ppia (peptidylprolyl isomerase A)

Genes annotated directly: is active in, IBA | located in, ISO; IEA (6):
Akr1c18, Akr7a5, Cad, Errfi1, Spry1, Vps28

Genes annotated directly: is active in, IEA; ISO | located in, IEA; ISO (6):
Dele1, Dpp9, Klhdc1, Npepps, Sqstm1, Xpnpep1

Genes annotated directly: is active in, IBA | located in, TAS (16):
- Cables1 (CDK5 and Abl enzyme substrate 1)
- Csnk2a1 (casein kinase 2, alpha 1 polypeptide)
- Csnk2a2 (casein kinase 2, alpha prime polypeptide)
- Jak1 (Janus kinase 1)
- Jak3 (Janus kinase 3)
- Mov10l1 (Mov10 like RISC complex RNA helicase 1)
- Ppp2cb (protein phosphatase 2 (formerly 2A), catalytic subunit, beta isoform)
- Prdx1 (peroxiredoxin 1)
- Psmb2 (proteasome (prosome, macropain) subunit, beta type 2)
- Psmb3 (proteasome (prosome, macropain) subunit, beta type 3)
- Psmb4 (proteasome (prosome, macropain) subunit, beta type 4)
- Psmb5 (proteasome (prosome, macropain) subunit, beta type 5)
- Psmd13 (proteasome (prosome, macropain) 26S subunit, non-ATPase, 13)
- Rnd1 (Rho family GTPase 1)
- Tyk2 (tyrosine kinase 2)
- Zfp36l2 (zinc finger protein 36, C3H type-like 2)

Genes annotated directly: located in, ISS; ISO; IEA (5):
Rac1, Prkcg, Gtpbp1, Me1, Siah1a

Genes annotated directly: is active in, IBA | located in, ISS; ISO; IEA (5):
Dpysl3 Gnmt Golph3 Ppm1f Rassf9

Genes annotated directly: is active in, IBA; ISO | located in, ISS; IEA; ISO (5):
- Castor1 (cytosolic arginine sensor for mTORC1 subunit 1)
- Gltp (glycolipid transfer protein)
- Klhl3 (kelch-like 3)
- Osbp (oxysterol binding protein)
- Rnf213 (ring finger protein 213)

Genes annotated directly: is active in, ISO | located in, ISS; IEA; ISO (6):
- Aifm2 (apoptosis-inducing factor, mitochondrion-associated 2)
- C9orf72 (C9orf72, member of C9orf72-SMCR8 complex)
- Hspa5 (heat shock protein family A (Hsp70) member 5)
- Mettl18 (methyltransferase like 18)
- Ogt (O-linked N-acetylglucosamine (GlcNAc) transferase (UDP-N-acetylglucosamine:polypeptide-N-acetylglucosaminyl transferase))
- Prkci (protein kinase C, iota)

Genes annotated directly: is active in, ISO | located in, IEA; ISO (7):
Arf6, Nlrp1b, Nlrp1a, Sgsm3, Sult2a6, Gnai1, Pak2

Genes annotated directly: is active in, ISO (4):
Aadat, Gstz1, Mgrn1, Rnf167

Genes annotated directly: is active in, IBA | located in, IEA (9):
Arg1 Pla2g4d Glrx3 Ubxn2b Riok3 Pdcd5 Fmnl2 Etf1 Pla2g4e

Shown not to apply (1):
- Rufy1 : located in, IDA PMID:11172003

Complexes and other annotated entities (23):
- BAT3 complex: located in, NAS PMID:25535373
- Calcineurin-Calmodulin complex, alpha-R1 variant: located in, NAS PMID:28126489
- Calcineurin-Calmodulin complex, alpha-R2 variant: located in, NAS PMID:28126489
- Calcineurin-Calmodulin complex, beta-R1 variant: located in, NAS PMID:28126489
- Calcineurin-Calmodulin complex, beta-R2 variant: located in, NAS PMID:28126489
- Calcineurin-Calmodulin complex, gamma-R1 variant: located in, NAS PMID:28126489
- Calcineurin-Calmodulin complex, gamma-R2 variant: located in, NAS PMID:28126489
- Calcineurin-Calmodulin-AKAP5 complex, alpha-R1 variant: located in, NAS PMID:22343722
- Calcineurin-Calmodulin-AKAP5 complex, alpha-R2 variant: located in, NAS PMID:22343722
- Calcineurin-Calmodulin-AKAP5 complex, beta-R1 variant: located in, NAS PMID:22343722
- Calcineurin-Calmodulin-AKAP5 complex, beta-R2 variant: located in, NAS PMID:22343722
- Calcineurin-Calmodulin-AKAP5 complex, gamma-R1 variant: located in, NAS PMID:22343722
- Calcineurin-Calmodulin-AKAP5 complex, gamma-R2 variant: located in, NAS PMID:22343722
- Exon junction subcomplex magoh-y14: located in, NAS PMID:21289489
- Exon junction subcomplex Magohb-Y14: located in, NAS PMID:21289489
- Fatty acid synthase complex: located in, IPI PMID:29328619
- Importin complex, KPNA1 variant: located in, NAS PMID:7892216
- Importin complex, KPNA2 variant: located in, NAS PMID:7627554
- Importin complex, KPNA3 variant: located in, NAS PMID:20818336
- Importin complex, KPNA4 variant: located in, NAS PMID:20818336
- Importin complex, KPNA6 variant: located in, NAS PMID:20818336
- Importin complex, KPNA7 variant: located in, NAS PMID:20818336
- Importin complex, Snurportin variant: located in, NAS PMID:9670026

Further genes annotated to more specific terms (79):
- Senp5 (SUMO/sentrin specific peptidase 5)
- Rims3 (regulating synaptic membrane exocytosis 3)
- Nomo1 (nodal modulator 1)
- Cct7 (chaperonin containing TCP1 subunit 7)
- Zcchc17 (zinc finger, CCHC domain containing 17)
- Hbb-bh1 (hemoglobin Z, beta-like embryonic chain)
- Pfkfb3 (6-phosphofructo-2-kinase/fructose-2,6-biphosphatase 3)
- Pelo (pelota mRNA surveillance and ribosome rescue factor)
- Isg15 (ISG15 ubiquitin-like modifier)
- Las1l (LAS1-like (S. cerevisiae))
- Gm6525 (predicted pseudogene 6525)
- Hbb-y (hemoglobin Y, beta-like embryonic chain)
- Pias1 (protein inhibitor of activated STAT 1)
- Rpl3l (ribosomal protein L3-like)
- Cct3 (chaperonin containing TCP1 subunit 3)
- Rab5if (RAB5 interacting factor)
- Nlrp9b (NLR family, pyrin domain containing 9B)
- Gnaq (guanine nucleotide binding protein, alpha q polypeptide)
- Senp1 (SUMO1/sentrin specific peptidase 1)
- Trim9 (tripartite motif-containing 9)
- Kif5c (kinesin family member 5C)
- Ascc2 (activating signal cointegrator 1 complex subunit 2)
- Erc1 (ELKS/RAB6-interacting/CAST family member 1)
- Dbn1 (drebrin 1)
- Anks1b (ankyrin repeat and sterile alpha motif domain containing 1B)
- Kif5a (kinesin family member 5A)
- Naip1 (NLR family, apoptosis inhibitory protein 1)
- Nlrp9c (NLR family, pyrin domain containing 9C)
- Naip7 (NLR family, apoptosis inhibitory protein 7)
- Hbq1b (hemoglobin, theta 1B)
- Ccdc47 (coiled-coil domain containing 47)
- Ppfia2 (protein tyrosine phosphatase, receptor type, f polypeptide (PTPRF), interacting protein (liprin), alpha 2)
- Senp7 (SUMO1/sentrin specific peptidase 7)
- Tmco1 (transmembrane and coiled-coil domains 1)
- Dhx33 (DEAH-box helicase 33)
- Hbb-bh2 (hemoglobin beta, bh2)
- Apod (apolipoprotein D)
- Hnrnpab (heterogeneous nuclear ribonucleoprotein A/B)
- Hba-a1 (hemoglobin alpha, adult chain 1)
- Pnkd (paroxysmal nonkinesiogenic dyskinesia)
- Hba-x (hemoglobin X, alpha-like embryonic chain in Hba complex)
- Hbb-b1 (hemoglobin, beta adult major chain)
- Tmem147 (transmembrane protein 147)
- Wdr83os (WD repeat domain 83 opposite strand)
- Sgtb (small glutamine-rich tetratricopeptide repeat (TPR)-containing, beta)
- Camk2g (calcium/calmodulin-dependent protein kinase II gamma)
- Ndufab1 (NADH:ubiquinone oxidoreductase subunit AB1)
- Camk2d (calcium/calmodulin-dependent protein kinase II, delta)
- Sumo3 (small ubiquitin-like modifier 3)
- Vamp2 (vesicle-associated membrane protein 2)
- Eno4 (enolase 4)
- Hnrnpa2b1 (heterogeneous nuclear ribonucleoprotein A2/B1)
- Naip2 (NLR family, apoptosis inhibitory protein 2)
- Hbs1l (Hbs1-like (S. cerevisiae))
- Dag1 (dystroglycan 1)
- Nlrp9a (NLR family, pyrin domain containing 9A)
- Plcb1 (phospholipase C, beta 1)
- Naip5 (NLR family, apoptosis inhibitory protein 5)
- Lyrm4 (LYR motif containing 4)
- Sncb (synuclein, beta)
- Hbb-b2 (hemoglobin, beta adult minor chain)
- Dhx29 (DExH-box helicase 29)
- Ncln (nicalin)
- Camk2a (calcium/calmodulin-dependent protein kinase II alpha)
- Naip6 (NLR family, apoptosis inhibitory protein 6)
- Ripk1 (receptor (TNFRSF)-interacting serine-threonine kinase 1)
- Mrpl23 (mitochondrial ribosomal protein L23)
- Cct5 (chaperonin containing TCP1 subunit 5)
- Hbq1a (hemoglobin, theta 1A)
- Arl6ip5 (ADP-ribosylation factor-like 6 interacting protein 5)
- Pias3 (protein inhibitor of activated STAT 3)
- Sumo2 (small ubiquitin-like modifier 2)
- Gucy1a1 (guanylate cyclase 1, soluble, alpha 1)
- Syt1 (synaptotagmin I)
- Rpl39l (ribosomal protein L39-like)
- Trim40 (tripartite motif-containing 40)
- Tifab (TRAF-interacting protein with forkhead-associated domain, family member B)
- Fus (fused in sarcoma)
- Sumo1 (small ubiquitin-like modifier 1)

GO term: cytosol
The part of the cytoplasm that does not contain organelles but which does contain other particulate matter, such as protein complexes.
Identifier: GO:0005829
Parent terms: is a cellular anatomical structure; part of cytoplasm
Child terms with annotated genes: phosphopyruvate hydratase complex (4); steroid hormone aporeceptor complex (1); chaperonin-containing T-complex (9); hemoglobin complex (9); 6-phosphofructokinase complex (3); ribonucleoside-diphosphate reductase complex (3); guanylate cyclase complex, soluble (3); IkappaB kinase complex (6); cytosolic ribosome (119); cytosolic proteasome complex (7); TSC1-TSC2 complex (3); cytosolic aryl hydrocarbon receptor complex (1); apoptosome (4); 6-phosphofructo-2-kinase/fructose-2,6-biphosphatase complex (3); canonical inflammasome complex (22); ER membrane insertion complex (12); Las1 complex (1); ripoptosome (6); presynaptic cytosol (51); postsynaptic cytosol (52); mCRD-mediated mRNA stability complex (6); non-canonical inflammasome complex (1); sulfurtransferase complex (7); GLI-SUFU complex (4)
